dihydroergocristine
Homo sapiens, DrugCentral

Targets (20):
- CYP3A4 (cytochrome P450 family 3 subfamily A member 4): pIC50 5.523; enzyme
- ADRA2A (adrenoceptor alpha 2A): pKi 9.127; gpcr
- HTR2C (5-hydroxytryptamine receptor 2C): pKi 6.903; gpcr
- HTR6 (5-hydroxytryptamine receptor 6): pKi 7.72; gpcr
- CYP2C9 (cytochrome P450 family 2 subfamily C member 9): pIC50 5.523; enzyme
- ADRA1D (adrenoceptor alpha 1D): pKi 9.183; gpcr
- ADRA2B (adrenoceptor alpha 2B): pKi 8.442; gpcr
- OPRM1 (opioid receptor mu 1): pKi 6.462; gpcr
- DRD1 (dopamine receptor D1): pKi 6.23; gpcr
- HTR1D (5-hydroxytryptamine receptor 1D): gpcr
- HTR2A (5-hydroxytryptamine receptor 2A): pKi 8.373; gpcr
- ADRA2C (adrenoceptor alpha 2C): pKi 8.9; gpcr
- CYP2C19 (cytochrome P450 family 2 subfamily C member 19): pIC50 5.523; enzyme
- DRD2 (dopamine receptor D2): pKi 9.309; gpcr
- ADRB3 (adrenoceptor beta 3): pKi 5.605; gpcr
- ADRA1B (adrenoceptor alpha 1B): gpcr
- HTR1A (5-hydroxytryptamine receptor 1A): pKi 9.385; gpcr
- DRD3 (dopamine receptor D3): pKi 9.11; gpcr
- HTR2B (5-hydroxytryptamine receptor 2B): pKi 8.377; gpcr
- ADRA1A (adrenoceptor alpha 1A): gpcr
